RSP5-BUL ubiquitin ligase complex
Saccharomyces cerevisiae S288C, Gene Ontology annotations

A ubiquitin ligase complex consisting of RSP5 and BUL components. It polyubiquinates plasma membrane transporters and permeases, required for their endocytosis and subsequent degradation in the vacuole. BUL1 or BUL2, respectively, bind to the target protein, enabling ubiquitylation by Rsp5. Phosphorylation of BUL proteins results in binding to 14-3-3 proteins, protecting the permeases from down-regulation.

Identifier: GO:1990306
Synonyms: RSP5-BUL1 complex
Parent terms: is a intracellular protein-containing complex; is a transferase complex
Aspect: cellular component
Evidence codes: IBA biological aspect of ancestor; IPI physical interaction

Genes annotated directly (4):
- BSC5 (Bsc5p): part of, IBA
- BUL1 (ubiquitin-ubiquitin ligase BUL1): part of, IPI PMID:25998383; IBA
- BUL2 (ubiquitin-ubiquitin ligase BUL2): part of, IPI PMID:25998383; IBA
- RSP5 (NEDD4 family E3 ubiquitin-protein ligase): part of, IPI PMID:25998383
